microRNA set: response to organophosphorus
Species: Homo sapiens
Database: miEAA, miRPathDB GO Biological process mature

microRNAs (5):
hsa-miR-101-3p, hsa-miR-29b-3p, hsa-miR-200a-5p, hsa-miR-494-3p, hsa-miR-223-3p
